Broad Nail
Homo sapiens, Harmonizome dataset DisGeNET Gene-Phenotype Associations

Increased width of nail. (Human Phenotype Ontology, HP_0001821)

Link: https://www.disgenet.org/browser/0/1/0/C1843112
Set type: phenotype
Association: gene-phenotype associations curated from genetic association studies
Measurement: genetic association by data aggregation from genome-wide association and other genetic association studies

Genes (9):
- IFT43 (intraflagellar transport 43)
- IL17RA (interleukin 17 receptor A)
- IHH (Indian hedgehog signaling molecule)
- FHL1 (four and a half LIM domains 1)
- TRAF3IP2 (TRAF3 interacting protein 2)
- IKBKG (inhibitor of nuclear factor kappa B kinase regulatory subunit gamma)
- IL17F (interleukin 17F)
- CLEC7A (C-type lectin domain containing 7A)
- IL17RC (interleukin 17 receptor C)
